Disease: Asthmatic pulmonary eosinophilia
Species: Homo sapiens
Database: DisGeNET, all sources
UMLS: C0340076
Class: Disease or Syndrome

Score 0.1 to 0.3 (1):
- IL5 (interleukin 5)

Score below 0.1, mostly text-mined (61):
- IL4 (interleukin 4)
- IL5RA (interleukin 5 receptor subunit alpha)
- IL13 (interleukin 13)
- POSTN (periostin)
- CCL11 (C-C motif chemokine ligand 11)
- IL33 (interleukin 33)
- IL1B (interleukin 1 beta)
- COPD (Pulmonary disease, chronic obstructive, severe early-onset)
- CXCL1 (C-X-C motif chemokine ligand 1)
- IL1A (interleukin 1 alpha)
- EPX (eosinophil peroxidase)
- MYDGF (myeloid derived growth factor)
- IL25 (interleukin 25)
- ALPL (alkaline phosphatase, biomineralization associated)
- CASP8 (caspase 8)
- CEL (carboxyl ester lipase)
- CHI3L1 (chitinase 3 like 1)
- CCR3 (C-C motif chemokine receptor 3)
- CPA3 (carboxypeptidase A3)
- CRP (C-reactive protein)
- CST1 (cystatin SN)
- DNASE1L3 (deoxyribonuclease 1L3)
- GPR183 (G protein-coupled receptor 183)
- HMOX1 (heme oxygenase 1)
- HTR2A (5-hydroxytryptamine receptor 2A)
- IL1R1 (interleukin 1 receptor type 1)
- IL3 (interleukin 3)
- CXCL8 (C-X-C motif chemokine ligand 8)
- CXCR2 (C-X-C motif chemokine receptor 2)
- IL11 (interleukin 11)
- IL13RA1 (interleukin 13 receptor subunit alpha 1)
- IL17A (interleukin 17A)
- MIF (macrophage migration inhibitory factor)
- PDGFRA (platelet derived growth factor receptor alpha)
- SERPINA1 (serpin family A member 1)
- PIN1 (peptidylprolyl cis/trans isomerase, NIMA-interacting 1)
- RNASE2 (ribonuclease A family member 2)
- CCL2 (C-C motif chemokine ligand 2)
- CCL24 (C-C motif chemokine ligand 24)
- STAT4 (signal transducer and activator of transcription 4)
- TAC1 (tachykinin precursor 1)
- THBS1 (thrombospondin 1)
- TNF (tumor necrosis factor)
- TXN (thioredoxin)
- IL33R (interleukin 33 receptor)
- TMPRSS11D (transmembrane serine protease 11D)
- TRAF3IP2 (TRAF3 interacting protein 2)
- CYSLTR1 (cysteinyl leukotriene receptor 1)
- SLC27A5 (solute carrier family 27 member 5)
- SLC27A4 (solute carrier family 27 member 4)
- SIRT2 (sirtuin 2)
- IL37 (interleukin 37)
- SIGLEC8 (sialic acid binding Ig like lectin 8)
- KCNIP3 (potassium voltage-gated channel interacting protein 3)
- CPA4 (carboxypeptidase A4)
- ISYNA1 (inositol-3-phosphate synthase 1)
- FEV (FEV transcription factor, ETS family member)
- NLRC4 (NLR family CARD domain containing 4)
- P2RY12 (purinergic receptor P2Y12)
- PARP9 (poly(ADP-ribose) polymerase family member 9)
- NLRP3 (NLR family pyrin domain containing 3)
